diabetes insipidus
Rattus norvegicus, Rat Genome Database disease ontology annotations

A kidney disease that is characterized by polydipsia and polyuria with a dilute urine having a specific gravity less than 1.010, hypernatremia, and dehydration.

Identifier: DOID:9409
Parent terms: is a pituitary gland disease; is a kidney disease
Child terms with annotated genes: central diabetes insipidus (3); Wolfram syndrome (4); nephrogenic diabetes insipidus (13)
Evidence codes: IAGP association of genotype and phenotype; IEP expression pattern; IMP mutant phenotype; ISO sequence orthology

Genes annotated directly (25):
- Apc (APC regulator of WNT signaling pathway): ISO from ClinVar PMID:1316610
- Aqp2 (aquaporin 2): IAGP PMID:10919858
- Avp (arginine vasopressin): IAGP PMID:10919858; IAGP PMID:13995944; IAGP PMID:5692127; 4 more | treatment, IMP PMID:9396613
- Avp<di>: IAGP PMID:10919858; IAGP PMID:13995944; IAGP PMID:5692127; 1 more | treatment, IMP PMID:9396613
- Avpr2 (arginine vasopressin receptor 2): ISO from ClinVar PMID:10770218
- Bglap (bone gamma-carboxyglutamate protein): ISO PMID:9661594
- Brca2 (BRCA2, DNA repair associated): ISO from ClinVar PMID:10882858
- Cc2d2a (coiled-coil and C2 domain containing 2A): ISO from ClinVar PMID:16199547
- Dicer1 (dicer 1 ribonuclease III): ISO from ClinVar PMID:25741868
- Gh1 (growth hormone 1): ISO PMID:6777392
- Gjb2 (gap junction protein, beta 2): ISO from ClinVar PMID:10376574
- Has2 (hyaluronan synthase 2): IEP PMID:19496322
- Lig4 (DNA ligase 4): ISO from ClinVar PMID:11779494
- Lrsam1 (leucine rich repeat and sterile alpha motif containing 1): ISO from ClinVar PMID:25741868
- Magel2 (MAGE family member L2): ISO from ClinVar PMID:25473036
- Map2k1 (mitogen activated protein kinase kinase 1): ISO from ClinVar PMID:25741868
- Mpo (myeloperoxidase): ISO from ClinVar PMID:15108282
- mt-Co1 (cytochrome c oxidase I, mitochondrial): ISO from ClinVar PMID:15647368
- Nlrp3 (NLR family, pyrin domain containing 3): ISO from ClinVar PMID:11687797
- Pomc (proopiomelanocortin): ISO from CTD PMID:6258694
- Scn4a (sodium voltage-gated channel alpha subunit 4): ISO from ClinVar PMID:1310898
- Shank3 (SH3 and multiple ankyrin repeat domains 3): ISO from ClinVar PMID:25188300
- Slc12a1 (solute carrier family 12 member 1): ISO from ClinVar PMID:19096086
- Stk11 (serine/threonine kinase 11): ISO from ClinVar PMID:25741868
- Wfs1 (wolframin ER transmembrane glycoprotein): ISO from ClinVar PMID:10521293

Genes annotated directly: ISO from ClinVar (4):
- Pnpla3 (patatin like domain 3, 1-acylglycerol-3-phosphate O-acyltransferase)
- Matn4 (matrilin 4)
- Zfp469 (zinc finger protein 469)
- Ash1l (ASH1 like histone lysine methyltransferase)

Further genes annotated to more specific terms (15):
Cdk13, Sirt1, Akr1b1, Scnn1a, Grn, Clcnka, Polg, Ptger4, Cisd2, mt-Nd1, Prkca, Rnf40, Stim1, Aqp3, Slc4a4
